Transcription factor: ZNF280C (zinc finger protein 280C)
Species: Homo sapiens
Database: ChEA3 tissue library, heart
Content: genes co-expressed with the factor in samples of this tissue

Co-expressed genes (300):
STXBP5L PRRC2C BRWD3 FLRT3 EPHA6 ANKRD45 KIAA1958 ZNF280B GLYATL1P2 PRR14L PTPN13 KIF15 REST GLYATL2 CTAGE14P BRCC3P1 HNF1B POLA1 FKBP1AP2 CPSF3 RP11-142C4.4 ACVR2B NR6A1 EXPH5 TRPM6
WNK3 TET1 WDHD1 FGD6 GLYATL1P4 PLPPR1 SOFU1 RP11-142C4.5 RPL5 SMARCC1 RP11-1275J23.3 DSCAM TOX3 POU2F1 RFX6 OR51Q1 CASK MTAPP2 CTD-2339M3.1 UNC5D CSE1L CBX5 TPM3P9 LAGE3P1 ATOH1
ACSBG2 FOXA1 PRKDC RP11-420K14.6 ZNF93 AADAT RP11-576C12.1 MINAR1 KIT RP6-149D17.1 AMOT RP11-551G24.2 USP51 RPL17P22 BNIP3P17 PRDM1 SLC25A39P1 CCDC77 SIN3A CSTF3 SYTL5 TCF20 RP11-91J3.1 QSER1 DGKK
BRIP1 CAB39P1 TOPBP1 CKAP5 MCM8 THAP5P1 CLDN2 TPM3P6 SLX4IP ZNF792 RP11-162A23.5 STRBP CAPN13 AL121578.5 FIRRM ZNF852 STIL SMC1A NUCLEOLIN ZNF124 RP11-65E22.2 MKI67 SCAF4 CPAP JADE3
KDM6A SALL1 RP11-1396O13.2 TJP1 EBLN2 RP11-777F6.3 WAPL MSH2 AC023283.1 ZNF730 SEMA3E CNOT1 RP11-598P20.3 CCKBR NASP RP11-268I9.1 CLVS2 POLHP1 PIGCP1 SETD2 SOST DDI2 COL19A1 SUV39H2 RP11-420K14.3
ARID2 BNIP3P22 NIPBL SYT10 DTL NUP155 RP11-589M4.4 SLC17A8 RP11-624D20.1 KIF18A ZNF134 XRCC5 ADAM22 RP11-573M3.3 CTC-260E6.7 VEZT AGO1 CCDC150 NCAPD2P1 HELLS RAD51AP1 ZNF660 DICER1 DNA2 TNKS
KCNK10 CBX1 POLD3 SKA1 SLC35B4 SPDL1 ERVV-2 C5 VN1R82P PHACTR2P1 EXO1 RP11-235G24.2 RFX3 NUP153 PPM1H LINGO2 FNBP1L SMAD9 NUP50 KIF23 CDC7 DEPDC1B TRIM71 SMARCAD1 KSR2
LL0XNC01-116E7.1 BAZ1B PSMD10P1 FUBP1 ZNF608 ZNF391 ANKRD61 EML5 DYDC2 ZMYM4 BPNT2 RP11-677M14.6 NLN ZSWIM6 INTS4P1 SLC2A3P1 CTC-287O8.1 RP11-175P13.3 H1-3 FBXO5 GRIN2B FAT3 LRIG3 CCNJ RP11-332O19.2
EZH2 MRPL53P1 ARHGAP11A ZBTB34 NDC1 ZDBF2 FANCI NPM1P43 RP11-712B9.6 HACD3 TOP2A ARHGAP32 RFX7 CIP2A DDX52 ZNF571 ARHGAP19 SENP1 KIF4A NRBF2P5 DDX18 DDIAS SELENOI SGPL1 RBL1
MASTL KIF24 MEX3C ZSCAN9 MYO6 NEO1 PROM1 CSNK2A2 TIAM1 POFUT3 SMC3 TAS2R6P ZSCAN12 SLC10A4 ZDHHC23 NUP160 PET117 VCAN GEN1 TRIM33 ESCO2 ANAPC1 NEK3 UTP14A RAB3B
MID1 WDR35 ST8SIA3 FANCB HNRNPA1P29 AURKAP1 FOXI2 RP11-214K3.5 ZBTB33 FANCD2 SLFN13 RNF152 KDM1A PRKCI ACRV1 SKIL CHEK1 RFWD3 RPL12P11 MSH6 NCAPG MAK CCDC34 PEG10 UTP20
PTPN2P1 ICE1 WDR19 IPO9 H2BW2 HMGXB4 ZBTB24 ZGRF1 TLK2 RIMKLBP1 PURG PROKR1 MCM10 SEPTIN3 ZSCAN16 PAXIP1 APELA SACK1B RBM41 ZNF737 ALG8 ZNF334 SAMD15 FZD5 CCDC138
